Refractory Cytopenia of Childhood
Homo sapiens, Enrichr library DisGeNET

Set type: genes associated with a disease
Resource: https://www.disgenet.org

Genes (10):
- HOXA11 (homeobox A11)
- TFE3 (transcription factor binding to IGHM enhancer 3)
- MIR195 (microRNA 195)
- MIR23A (microRNA 23a)
- MTOR (mechanistic target of rapamycin kinase)
- TET2 (tet methylcytosine dioxygenase 2)
- TSC1 (TSC complex subunit 1)
- TSC2 (TSC complex subunit 2)
- VEGFA (vascular endothelial growth factor A)
- CRP (C-reactive protein)
